# ovarian dysgenesis 6

Organism: Caenorhabditis elegans
Source: Alliance of Genome Resources disease annotations
Evidence codes: IEA electronic annotation

A 46 XX gonadal dysgenesis that has material basis in homozygous mutation in the NUP107 gene on chromosome 12q15.

Associated genes (1):
- npp-5 (Nuclear pore complex protein 5): implicated via orthology, IEA based on NUP107 (Hsa), Nup107 (Dme)

Identifier: DOID:0080498
Synonyms: ODG6
Parent terms: is a autosomal recessive disease; is a 46 XX gonadal dysgenesis
